Organism: Homo sapiens
Source: TFLink, small-scale evidence

Targets (21):
- CDC25A (cell division cycle 25A): inferred by curator [TRRUST]; PMID 29087512, 22249617
- RAG2 (recombination activating 2): inferred by curator [TRRUST]; PMID 29087512, 15713121
- CD44 (CD44 molecule (IN blood group)): inferred by curator [TRRUST]; PMID 29087512, 15901130
- CXCL1 (C-X-C motif chemokine ligand 1): inferred by curator [TRRUST]; PMID 7479086, 29087512, 11112786
- POU1F1 (POU class 1 homeobox 1): inferred by curator [TRRUST]; PMID 22199144, 29087512
- BRCA1 (BRCA1 DNA repair associated): chromatin immunoprecipitation assay, inferred by curator [GTRD, TRRUST]; PMID 27924024, 16007157, 29087512, 12640109
- DAND5 (DAN domain BMP antagonist family member 5): inferred by curator [TRRUST]; PMID 29087512, 20335021
- TWIST1 (twist family bHLH transcription factor 1): inferred by curator [TRRUST]; PMID 22276142, 29087512
- TP53 (tumor protein p53): inferred by curator [TRRUST]; PMID 29087512, 20335021
- IL2RA (interleukin 2 receptor subunit alpha): inferred by curator [IntAct_via_DoRothEA]; PMID 11485747, 24234451
- XPA (XPA, DNA damage recognition and repair factor): inferred by curator [TRRUST]; PMID 29087512, 17616660
- INSR (insulin receptor): inferred by curator [TRRUST]; PMID 16707431, 29087512, 17434141
- PTGS2 (prostaglandin-endoperoxide synthase 2): inferred by curator [TRRUST]; PMID 29087512, 22898640
- FGL1 (fibrinogen like 1): inferred by curator [TFactS_via_DoRothea]; PMID 22761861, 19304666
- FZR1 (fizzy and cell division cycle 20 related 1): inferred by curator [TRRUST]; PMID 22276142, 29087512
- CDH1 (cadherin 1): inferred by curator [TRRUST]; PMID 22276142, 29087512
- SLC2A3 (solute carrier family 2 member 3): inferred by curator [TRRUST]; PMID 29087512, 22706202
- KL (klotho): inferred by curator [TRRUST]; PMID 29087512, 15378028
- SP1 (Sp1 transcription factor): inferred by curator [TRRUST]; PMID 17510387, 29087512, 20335021
- IL1B (interleukin 1 beta): inferred by curator [TRRUST]; PMID 29087512, 15901130
- CRYAB (crystallin alpha B): inferred by curator [TRRUST]; PMID 17723105, 29087512

Transcription factor: HMGA1 (high mobility group AT-hook 1)
